Compound: trichostatin A
Species: Homo sapiens
Database: Probes & Drugs

Targets (32):
- HDAC6 (histone deacetylase 6): biochemical pActivity 7.92; cellular pActivity 7.39
- HDAC4 (histone deacetylase 4): biochemical pActivity 7.92; cellular pActivity 7.39
- HDAC2 (histone deacetylase 2): biochemical pActivity 7.92; cellular pActivity 7.39
- HDAC1 (histone deacetylase 1): biochemical pActivity 7.92; cellular pActivity 7.39
- HDAC8 (histone deacetylase 8): biochemical pActivity 7.92; cellular pActivity 7.39
- HDAC5 (histone deacetylase 5): biochemical pActivity 7.92; cellular pActivity 7.39
- VDR (vitamin D receptor): biochemical pActivity 7.06
- PPO3: biochemical pActivity 5.44
- HDAC9 (histone deacetylase 9): biochemical pActivity 7.92; cellular pActivity 7.39
- CASP8 (caspase 8): activator
- SIRT3 (sirtuin 3): biochemical pActivity 5.1
- SF3B3 (splicing factor 3b subunit 3): cellular pActivity 6.22
- HDAC7 (histone deacetylase 7): biochemical pActivity 7.92; cellular pActivity 7.39
- PPO2: biochemical pActivity 5.44
- MAPT (microtubule associated protein tau): biochemical pActivity 4.45
- KDM4E (lysine demethylase 4E): biochemical pActivity 4.55
- HDA106: biochemical pActivity 8.15
- SMN1 (survival of motor neuron 1, telomeric): biochemical pActivity 5.9
- HD1B: biochemical pActivity 9.4
- TNF (tumor necrosis factor): degrader
- FTL (ferritin light chain): biochemical pActivity 4.45
- SIRT6 (sirtuin 6): biochemical pActivity 5.33
- HDAC3 (histone deacetylase 3): biochemical pActivity 7.92; cellular pActivity 7.39
- ALDH1A1 (aldehyde dehydrogenase 1 family member A1): biochemical pActivity 4.55
- HDAC10 (histone deacetylase 10): biochemical pActivity 7.92; cellular pActivity 7.39
- NCOR2 (nuclear receptor corepressor 2): biochemical pActivity 7.93; cellular pActivity 7.9
- HDAC11 (histone deacetylase 11): biochemical pActivity 7.92; cellular pActivity 7.39
- HDAH: biochemical pActivity 6.04
- PPO1: biochemical pActivity 5.44
- PPO4: biochemical pActivity 5.44
- NCOR1 (nuclear receptor corepressor 1): cellular pActivity 9.27
- F3 (coagulation factor III, tissue factor): biochemical pActivity 7.3; cellular pActivity 7.61
